GOCC_STEREOCILIA_ANKLE_LINK
Mus musculus, MSigDB 2026.2.Mm, GO cellular component

stereocilia ankle link

Exact source: GO:0002141

Members (8):
- Ush2a (usherin)
- Anks4b (ankyrin repeat and sterile alpha motif domain containing 4B)
- Whrn (whirlin)
- Vezt (vezatin, adherens junctions transmembrane protein)
- Pdzd7 (PDZ domain containing 7)
- Ush1c (USH1 protein network component harmonin)
- Myo7b (myosin VIIB)
- Adgrv1 (adhesion G protein-coupled receptor V1)
